Organism: Homo sapiens
Source: Harmonizome dataset DISEASES Text-mining Gene-Disease Association Evidence Scores
Set type: disease
Association: gene-disease associations from automated text-mining of biomedical literature
Measurement: association by text-mining

Genes (31):
- FOXL2 (forkhead box L2)
- FOXP2 (forkhead box P2)
- ZIC4 (Zic family zinc finger 4)
- SOX14 (SRY-box transcription factor 14)
- ZIC1 (Zic family zinc finger 1)
- OSR2 (odd-skipped related transciption factor 2)
- NR5A1 (nuclear receptor subfamily 5 group A member 1)
- DDX20 (DEAD-box helicase 20)
- RBP1 (retinol binding protein 1)
- PCCB (propionyl-CoA carboxylase subunit beta)
- ATR (ATR checkpoint kinase)
- BMP15 (bone morphogenetic protein 15)
- PIK3CB (phosphatidylinositol-4,5-bisphosphate 3-kinase catalytic subunit beta)
- KIF21A (kinesin family member 21A)
- SRY (sex determining region Y)
- GDF9 (growth differentiation factor 9)
- RFC2 (replication factor C subunit 2)
- MC2R (melanocortin 2 receptor)
- FOXE1 (forkhead box E1)
- MCPH1 (microcephalin 1)
- SEPTIN9 (septin 9)
- STAR (steroidogenic acute regulatory protein)
- AFF2 (ALF transcription elongation factor 2)
- CYP19A1 (cytochrome P450 family 19 subfamily A member 1)
- TNFRSF1A (TNF receptor superfamily member 1A)
- SOX10 (SRY-box transcription factor 10)
- TWIST1 (twist family bHLH transcription factor 1)
- CASP8 (caspase 8)
- SOX9 (SRY-box transcription factor 9)
- CCND2 (cyclin D2)
- BMP4 (bone morphogenetic protein 4)

Set: blepharophimosis, ptosis, and epicanthus inversus syndrome
OMIM mapping confirmed by DO. [SN]. (Human Disease Ontology, DOID_14778)
